Set: PMC4721115-13148 2016 171 MOESM1 ESM.xlsx-SOM Table 8-Gene Symbol GRHL3
Species: Homo sapiens
Database: Enrichr library Rummagene transcription factors
Study: PMC4721115
Set type: gene sets mined from supplementary tables of open-access papers
Resource: https://rummagene.com/

Genes (82):
- ADGRD1 (adhesion G protein-coupled receptor D1)
- BAG6 (BAG cochaperone 6)
- BCL7A (BAF chromatin remodeling complex subunit BCL7A)
- BDKRB2 (bradykinin receptor B2)
- BFSP2 (beaded filament structural protein 2)
- BRSK2 (BR serine/threonine kinase 2)
- CACNB2 (calcium voltage-gated channel auxiliary subunit beta 2)
- CATSPER4 (cation channel sperm associated 4)
- CCNA1 (cyclin A1)
- CDH13 (cadherin 13)
- CDKL5 (cyclin dependent kinase like 5)
- CFAP46 (cilia and flagella associated protein 46)
- CMYA5 (cardiomyopathy associated 5)
- CPLX2 (complexin 2)
- CREB5 (cAMP responsive element binding protein 5)
- CYP2W1 (cytochrome P450 family 2 subfamily W member 1)
- DDO (D-aspartate oxidase)
- DDR1 (discoidin domain receptor tyrosine kinase 1)
- DEFB1 (defensin beta 1)
- DSCAML1 (DS cell adhesion molecule like 1)
- FOXK1 (forkhead box K1)
- FRMD4A (FERM domain containing 4A)
- GADL1 (GAD like acidic amino acid decarboxylase 1)
- GALNT2 (polypeptide N-acetylgalactosaminyltransferase 2)
- GET1 (guided entry of tail-anchored proteins factor 1)
- GRB7 (growth factor receptor bound protein 7)
- HIVEP3 (HIVEP zinc finger 3)
- HLA-DQA1 (major histocompatibility complex, class II, DQ alpha 1)
- HLA-DQA2 (major histocompatibility complex, class II, DQ alpha 2)
- HLA-DQB1 (major histocompatibility complex, class II, DQ beta 1)
- HLA-DQB2 (major histocompatibility complex, class II, DQ beta 2)
- HOXA5 (homeobox A5)
- HSPB6 (heat shock protein family B (small) member 6)
- IFNGR2 (interferon gamma receptor 2)
- KCNE5 (potassium voltage-gated channel subfamily E regulatory subunit 5)
- KCNJ15 (potassium inwardly rectifying channel subfamily J member 15)
- KCTD12 (potassium channel tetramerization domain containing 12)
- KLF11 (KLF transcription factor 11)
- LRRC2 (leucine rich repeat containing 2)
- MAL2 (mal, T cell differentiation protein 2)
- MC4R (melanocortin 4 receptor)
- MGAT5B (alpha-1,6-mannosylglycoprotein 6-beta-N-acetylglucosaminyltransferase B)
- MOG (myelin oligodendrocyte glycoprotein)
- MRGPRF (MAS related GPR family member F)
- MUC21 (mucin 21, cell surface associated)
- NCOR2 (nuclear receptor corepressor 2)
- NPAS4 (neuronal PAS domain protein 4)
- NUDT12 (nudix hydrolase 12)
- OAT (ornithine aminotransferase)
- PCGF3 (polycomb group ring finger 3)
- PDCL2 (phosducin like 2)
- PDE4D (phosphodiesterase 4D)
- PNLDC1 (PARN like ribonuclease domain containing exonuclease 1)
- RADIL (Rap associating with DIL domain)
- REEP4 (receptor accessory protein 4)
- RFPL1 (ret finger protein like 1)
- RFPL2 (ret finger protein like 2)
- RFPL3 (ret finger protein like 3)
- RFPL4A (ret finger protein like 4A)
- RFPL4AL1 (ret finger protein like 4A like 1)
- RGMA (repulsive guidance molecule BMP co-receptor a)
- RIC3 (RIC3 acetylcholine receptor chaperone)
- RNF39 (ring finger protein 39)
- RPS6KA2 (ribosomal protein S6 kinase A2)
- SH2B2 (SH2B adaptor protein 2)
- SH3PXD2B (SH3 and PX domains 2B)
- SIAH3 (siah E3 ubiquitin protein ligase family member 3)
- SORD (sorbitol dehydrogenase)
- SRPK3 (SRSF protein kinase 3)
- STK32C (serine/threonine kinase 32C)
- STOX2 (storkhead box 2)
- TBCD (tubulin folding cofactor D)
- TCF19 (transcription factor 19)
- TNFAIP2 (TNF alpha induced protein 2)
- TNXA (tenascin XA (pseudogene))
- TNXB (tenascin XB)
- TRAPPC9 (trafficking protein particle complex subunit 9)
- TRIM27 (tripartite motif containing 27)
- UBD (ubiquitin like modifier D)
- WIPI2 (WD repeat domain, phosphoinositide interacting 2)
- ZFAND2A (zinc finger AN1-type containing 2A)
- ZFYVE28 (zinc finger FYVE-type containing 28)
